Organism: Arabidopsis thaliana
Source: Plant Cistrome DAP-seq (O'Malley et al. 2016)
Assay: DAP-seq on PCR-amplified, unmethylated leaf genomic DNA
Peaks: 613
Target rule: peak summit from 1,000 bp upstream to 200 bp downstream of the gene start

Genes with a peak near their start (284):
ABCB21, ABCB23, ACP4, AGO9, AHL22, APC6, APG8H, ARI11, ARK2, ARP4, AT1G01320, AT1G02660, AT1G02670, AT1G05136, AT1G05650, AT1G05860, AT1G06002, AT1G07870, AT1G09421, AT1G12230, AT1G12490, AT1G12990, AT1G20070, AT1G20870, AT1G20875,
AT1G25520, AT1G25530, AT1G33910, AT1G43624, AT1G61640, AT1G62290, AT1G63640, AT1G64140, AT1G64142, AT1G66290, AT1G69000, AT1G71110, AT1G72175, AT1G76460, AT1G77040, AT1G78760, AT1G79030, AT1G80130, AT1G80831, AT2G01010, AT2G01023, AT2G08986, AT2G23020, AT2G25520, AT2G33280,
AT2G36370, AT2G39950, AT2G41231, AT2G41770, AT2G41780, AT2G42100, AT2G42150, AT2G43340, AT2G44660, AT2G44830, AT2G46000, AT2G46580, AT2G47370, AT2G47380, AT3G04000, AT3G06142, AT3G10415, AT3G13880, AT3G14410, AT3G15200, AT3G15220, AT3G15585, AT3G17020, AT3G19340, AT3G20300,
AT3G25950, AT3G27210, AT3G29791, AT3G44380, AT3G46430, AT3G46540, AT3G50650, AT3G50651, AT3G53950, AT3G56320, AT3G56330, AT3G57810, AT3G58730, AT3G61826, AT3G62060, AT4G01130, AT4G01328, AT4G01330, AT4G04190, AT4G07380, AT4G07524, AT4G10010, AT4G17560, AT4G17670, AT4G20930,
AT4G24290, AT4G26555, AT4G26770, AT4G28240, AT4G29310, AT4G30830, AT4G30940, AT4G31615, AT4G34975, AT4G35750, AT4G35880, AT4G39360, AT5G02580, AT5G05910, AT5G10340, AT5G14230, AT5G14690, AT5G14790, AT5G15948, AT5G15950, AT5G17350, AT5G18590, AT5G20430, AT5G21020, AT5G21280,
AT5G21940, AT5G24155, AT5G24610, AT5G24810, AT5G24820, AT5G27920, AT5G37570, AT5G38300, AT5G40050, AT5G40060, AT5G40855, AT5G40860, AT5G41670, AT5G41675, AT5G41680, AT5G45210, AT5G49120, AT5G49138, AT5G54865, AT5G55180, AT5G56240, AT5G56460, AT5G57000, AT5G59020, AT5G62570,
AT5G64780, AT5G64790, AT5G65470, AT5G66770, AT5G67455, ATHM3, ATLP-1, AXL, BBX16, BBX28, BBX9, BEE2, BES1, BGAL1, BGAL10, BGAL12, BIM2, BON1, BON2, BRM, BT2, BT5, CCA1, CER1, CES,
CESA5, CESA6, CHR42, CIP1, CMPG2, COR314-TM2, COR47, cpHsc70-1, CRN, CSY3, CXIP2, CYCA1;2, DAN1, DDF1, DMS11, EPC1, ERS2, EXL3, FBH3, G3Pp4, GBF2, GGH1, GID1B, GLR5, GLY3,
GolS2, GOX2, GTE2, GTE7, HA2, HAM4, HLL, HSFA3, HY5, IAA10, IAA11, INT4, IQD1, iqd2, Iqd4, KIPK, LBD18, LBD41, MAP65-1, MAP65-2, MGP3, MIPS1, MIR413, MPC, MRLK,
MYA1, MYB118, MYB120, NAC004, NAC044, NAGS2, NEF1, NET2B, NET3A, NIA1, NIMIN-3, NPSN11, NRAMP1, OASA2, OFP1, PFC1, PIL2, PnsL4, POM1, PUB9, RABA4C, RAV1, RBL14, RBP47A, RBP47B,
RDUF1, RHA2B, RHD3, RPK1, RPN1A, RPS15, RSZ21, SBE2.2, SCPL49, SHV3, SNRK2.10, SPD1, SPIK, SPL1, SPL12, STO, TIC, Tic62, TNO1, TPPH, TPPI, UBC25, UBQ10, UMAMIT10, VEL1,
VLN1, WDL1, WIP3, WRKY11, WRKY21, WRKY32, WRKY39, WRKY47, ZAP1

Regulon: TCP20 binding targets
Family: TCP
Product: TEOSINTE BRANCHED 1, cycloidea, PCF (TCP)-domain family protein 20
GEO sample: GSM1925657
